Organism: Homo sapiens
Source: Gene Ontology annotations
Aspect: molecular function
Evidence codes: EXP inferred from experiment; IBA biological aspect of ancestor; IDA direct assay; IEA electronic annotation; IMP mutant phenotype; ISS sequence or structural similarity; TAS traceable author statement

Genes annotated directly (5):
- LCT (lactase): enables, IDA (has input quercetin 3-O-beta-D-glucopyranoside(1-)) PMID:12594539; IDA (has input CHEBI:187902) PMID:12594539; IDA (has input cellobiose) PMID:3929764; ISS (has input eriodictyol-7-O-glucoside); 9 more
- GBA3 (glucosylceramidase beta 3 (gene/pseudogene)): enables, EXP PMID:11389701; IDA PMID:11784319; IDA PMID:17595169; IDA PMID:20728381; 3 more
- GBA2 (glucosylceramidase beta 2): enables, IDA PMID:11489889; IDA PMID:22659419; IMP PMID:22659419; IBA; 1 more
- GBA1 (glucosylceramidase beta 1): enables, IDA PMID:22659419; IMP PMID:22659419; IEA
- KL (klotho): enables, TAS PMID:9363890

GO term: beta-glucosidase activity
Catalysis of the hydrolysis of terminal, non-reducing beta-D-glucose residues with release of beta-D-glucose.
Identifier: GO:0008422
Synonyms: beta-D-glucosidase activity; beta-glucoside glucohydrolase activity
Parent terms: is a glucosidase activity
Child terms with annotated genes: steryl-beta-glucosidase activity (2); cellobiose glucosidase activity (1)
